spermatogenic failure 61
Homo sapiens, Alliance of Genome Resources disease annotations

A spermatogenic failure that is characterized by male infertility due to nonobstructive azoospermia with complete meiotic arrest at the primary spermatocyte stage that has material basis in homozygous or compound heterozygous mutation in the STAG3 gene on chromosome 7q22.1.

Identifier: DOID:0112350
Synonyms: SPGF61
Parent terms: is a autosomal recessive disease; is a spermatogenic failure; is a azoospermia
Evidence codes: IAGP association of genotype and phenotype

Associated genes (1):
- STAG3 (STAG3 cohesin complex component): implicated, IAGP
